Gene set: BMS1
Species: Homo sapiens
Database: Harmonizome dataset Pathway Commons Protein-Protein Interactions
Description: BMS1 ribosome biogenesis factor. This gene likely encodes a ribosome assembly protein. A similar protein in yeast functions in 35S-rRNA processing, which includes a series of cleavage steps critical for formation of 40S ribosomes. Related pseudogenes exist on chromosomes 2, 9, 10, 15, 16, and 22.[provided by RefSeq, Mar 2009] (NCBI Entrez Gene Database, 9790)
Link: http://www.ncbi.nlm.nih.gov/gene/9790
Set type: interacting protein
Association: protein-protein associations from low-throughput or high-throughput protein-protein interaction data
Measurement: association by data aggregation

Genes (436):
RPS27, YBX1, SNRPD2, RPL21, MRTO4, ZFP91, RPL26L1, NCAPD3, HNRNPM, RPS26, PABPN1, RCC2, ZC3HAV1, SRSF5, CPNE3, RPS29, SUMO1, MICU2, LARS1, RBM26, SUB1, SIRT7, SERBP1, FUS, NIPSNAP1,
GTF3C4, UBA52, XRCC6, MRPS27, RPS11, FUBP1, C1QBP, FAR1, BCAS2, DNAJC13, CDC5L, BYSL, POLR1C, EWSR1, MTREX, EXOSC10, RPS23, ATP5F1A, SUMO2, ILF3, RPL32, PABPC1, LAMA5, CA2, RPS3A,
MTDH, EPB41L1, NOP14, STAU1, AKAP8, RPL26, GNL2, DDX1, SLC1A3, EFTUD2, HACD3, CPT1A, DAP3, HADHB, MRPS23, SNRPA1, HNRNPC, CPSF2, TRIM28, KIF2A, FAM120A, USP39, RPL23A, RSL1D1, INTS14,
MRPS18B, ZC3H4, NOP2, WDR18, DKC1, HSPA1B, SNRNP200, H1-5, SNRPD3, RPS17, SSR1, HNRNPUL2, RNF2, DHX9, HP1BP3, NAP1L1, ILF2, EIF5B, HNRNPL, ASPH, TSR1, HPSE, NOP53, NOP16, SRSF3,
H3C2, SRP9, YTHDC2, SLC25A5, EXOSC6, POP1, EXOSC2, PTBP1, CHLSN, RPS6, DHX15, DDX18, SRPRB, RFC5, RBM19, MARS1, GTPBP10, MRPS12, C8orf33, PRKDC, UTP14A, MRPS28, MRPS15, H1-4, MCM3,
SNRNP70, RPL6, RPL17, INTS15, PUS1, AIMP2, POLR1G, POLRMT, TJP1, RPS10, SRSF2, SFPQ, RPL38, DARS1, GTF3C1, HNRNPH1, EIF3A, HNRNPA1, RFC4, EXOSC5, SMC3, UTP3, SYNCRIP, CSNK2A1, H2BC12,
DDX56, HDLBP, RARS1, DIMT1, CSTF3, IGF2BP3, DHCR24, RPS28, RPS25, UBC, EIF3E, DNAJC9, TUBB, RPL3, NOP9, MRPL41, FGFBP1, SRP14, SRSF1, UTP23, INTS13, MRPS9, SF3B2, PSIP1, PLCD3,
RPL5, DDX54, LARP1, DDX21, EBNA1BP2, CPSF1, ATP5F1C, BCLAF1, HDAC1, XRCC5, AIMP1, DAZAP1, ZNF787, SLIRP, GTPBP1, SDAD1, MRPL18, RBM42, RPSA, KCTD12, SRPK1, RPA1, TARDBP, G3BP1, RPS4X,
MRPL15, SGPL1, RPL27A, PKP3, DDX6, EIF3C, DDX28, SRRM2, PTCD3, RPL27, WDR5, NUCLEOLIN, DDX17, DDRGK1, SYNE1, RPL15, ALYREF, RPS15A, RBM15, IQGAP1, GRWD1, EIF2S3, RPL18, TARS2, MRPS35,
ABCF1, SF3B3, AKAP1, UFL1, HERC2, SLTM, RTCB, MRPS7, MAGT1, WDR36, HADHA, HDAC2, TMPO, PUF60, RPS7, POLDIP3, HNRNPU, HNRNPD, POLR2E, SSRP1, PNO1, SRSF11, CCDC86, XRN2, HNRNPA3,
SSR4, RPS2, HNRNPA0, PRPF3, KPNA3, PPP1R10, TRMT112, H1-10, NSUN2, HDGF, RPL24, SLC3A2, CDK1, SREK1, TFB2M, NACA, RBMX, RPL34, AHCYL1, GPATCH4, RPL19, FECH, PLRG1, RPS24, GNL3,
MRPS26, RPS8, SRSF7, H4C6, MRPS34, PLK1, RPS3, TAF15, RFC1, NOC2L, HNRNPR, MOGS, FMR1, HEXIM1, SOX15, U2AF2, KPNA2, MRPS14, ESF1, GTF3C5, RPL35, RPL23, PUM3, PGAM5, ESYT2,
SNRPC, HNRNPA2B1, TRMT6, EXOSC3, TOP1, GTF3C2, DDX50, CPSF7, POLR1A, RPS13, TIAL1, PRMT1, PNPLA6, RBM39, CNP, ZCCHC3, MATR3, NOM1, CIRBP, ATP5F1D, PRPF4, RPS15, LRPPRC, RBM3, ANXA2,
RPS12, RTRAF, DHX30, SNRPB2, FXR1, INTS10, ATAD3A, ATP5PD, AMOT, LRRC47, CAVIN3, RPL22, MRPS21, NONO, DDX3X, MCM5, G3BP2, PWP2, QARS, NOC4L, RPL7A, PRPF6, EPRS1, HNRNPAB, RRP1B,
SART1, TUFM, NAA38, TEX10, KPNB1, LRRC59, RAD50, DDX5, HNRNPK, HARS2, YBX3, RPS18, ESYT1, USP42, RPL36, LYAR, CTCF, RPL35A, RPL10, FIP1L1, DDOST, SLC27A2, HSPA8, RPS9, MRPL40,
RPLP2, SF3B1, NAT10, HNRNPDL, SNRPD1, HNRNPF, U2AF1, EIF2S1, NOP56, KHSRP, RPS14, ELAVL1, MRPL12, FARSB, RRP12, CAVIN1, MRPS17, MRPS31, RBBP4, SLC25A3, MPHOSPH10, IARS1, PES1, FBL, RIOX1,
DDX27, NOC3L, MRM1, KARS1, RBM14, CKAP4, NUDT21, BRIX1, RPL31, MYBBP1A, RPL8, USP10, TSLIG3B, NOA1, CAPRIN1, LARP4, CPSF6, DDX47, PRPF19, DPY30, NARS1, THRAP3, RPL4, SUPT16H, GRK5,
IGF2BP2, ZNF326, EMD, CDC42, TRMT61A, PARP1, MARK2, RANBP9, EMG1, HSPA9, RPN1
